Disease: hypopituitarism
Species: Rattus norvegicus
Database: Alliance of Genome Resources disease annotations
Description: A pituitary gland disease characterized by the decreased secretion of one or more of the eight hormones normally produced by the pituitary gland.
Identifier: DOID:9406
Synonyms: adenohypophyseal hyposecretion; anterior pituitary hyposecretion syndrome; pituitary hormone deficiency; pituitary hypofunction; pituitary insufficiency
Parent terms: is a pituitary gland disease
Child terms with annotated genes: isolated growth hormone deficiency (12); developmental and epileptic encephalopathy 105 (1); adrenocorticotropic hormone deficiency (1); Culler-Jones syndrome (1); holoprosencephaly 9 (1); Schaaf-Yang syndrome (2); combined pituitary hormone deficiency (9)
Evidence codes: IEA electronic annotation

Associated genes (7):
- Mthfr (methylenetetrahydrofolate reductase): implicated via orthology, IEA based on MTHFR (Hsa)
- Lhx3 (LIM homeobox 3): implicated via orthology, IEA based on Lhx3 (Mmu)
- Eif2s3y (eukaryotic translation initiation factor 2, subunit 3, structural gene Y-linked): implicated via orthology, IEA based on GCD11 (Sce)
- Eif2s3 (eukaryotic translation initiation factor 2 subunit gamma): implicated via orthology, IEA based on GCD11 (Sce)
- Prop1 (PROP paired-like homeobox 1): implicated via orthology, IEA based on PROP1 (Hsa), Prop1 (Mmu)
- Smpd3 (sphingomyelin phosphodiesterase 3): implicated via orthology, IEA based on Smpd3 (Mmu)
- Hesx1 (HESX homeobox 1): implicated via orthology, IEA based on Hesx1 (Mmu)

Further genes annotated to more specific terms (22):
Btk, Cyfip1, Dna2, Gh1, Ghr, Ghrh, Ghrhr, Ghsr, Gli2, Hid1, Igfals, Lhx4, Magel2, Otx2, Pou1f1, Rnpc3, Robo1, Sox1, Sox3, Spag17, Tbx19, Tg
